GO term: RNA polymerase II C-terminal domain phosphoserine binding
Species: Saccharomyces cerevisiae S288C
Database: Gene Ontology annotations
Description: Binding to phosphorylated serine residues in the C-terminal domain of RNA polymerase II.
Identifier: GO:1990269
Synonyms: RNA Pol II C-terminal domain phosphoserine binding; RNAP II C-terminal domain phosphoserine binding
Parent terms: is a phosphoserine residue binding; is a RNA polymerase II C-terminal domain binding
Aspect: molecular function
Evidence codes: IBA biological aspect of ancestor; IDA direct assay; IPI physical interaction

Genes annotated directly (6):
- CDC73 (Cdc73p): enables, IDA PMID:22796944
- CTR9 (Ctr9p): enables, IDA PMID:22796944
- LEO1 (Paf1-complex subunit LEO1): enables, IDA PMID:22796944; IBA
- PAF1 (Paf1p): enables, IDA PMID:22796944
- RTF1 (RNA polymerase-associated protein): enables, IDA PMID:22796944; IBA
- RTT103 (Rtt103p): enables, IPI with RPO21 (has input RPO21) PMID:15565157; IDA PMID:20818393
